# Proliferative glomerulonephritis

Organism: Homo sapiens
Source: DisGeNET, all sources
Class: Disease or Syndrome

Score below 0.1, mostly text-mined (15):
- CCN2 (cellular communication network factor 2)
- CFH (complement factor H)
- IL6 (interleukin 6)
- BCL2 (BCL2 apoptosis regulator)
- CR1 (complement C3b/C4b receptor 1 (Knops blood group))
- DDIT3 (DNA damage inducible transcript 3)
- GAS6 (growth arrest specific 6)
- GATA3 (GATA binding protein 3)
- HLA-DQA1 (major histocompatibility complex, class II, DQ alpha 1)
- HSPA5 (heat shock protein family A (Hsp70) member 5)
- IFNG (interferon gamma)
- CXCL10 (C-X-C motif chemokine ligand 10)
- TGFB1I1 (transforming growth factor beta 1 induced transcript 1)
- PER2 (period circadian regulator 2)
- IGAN1 (IgA nephropathy)

UMLS: C0235618
